microRNA set: GO0008290 f actin capping protein complex
Species: Mus musculus
Database: miEAA, miRWalk GO mature

microRNAs (8):
- mmu-let-7b
- mmu-let-7b-5p
- mmu-miR-124-3p
- mmu-miR-15a-5p
- mmu-miR-297a-5p
- mmu-miR-362-5p
- mmu-miR-375-3p
- mmu-miR-758-3p
